Phenotype: absent mandibular condyloid process
Species: Mus musculus
Database: Mouse Genome Informatics, Mammalian Phenotype annotations of single-gene genotypes
Description: absence of the round bump of bone and constricted neck portion that arises from the upper surface of the mandibular ramus (perpendicular portion) and articulates with the articular disk of the temporomandibular joint
Identifier: MP:0004911
Parent terms: is a abnormal mandibular condyloid process morphology

Genes whose perturbation gives this phenotype (3):
- Zfhx4 (zinc finger homeodomain 4): Zfhx4<tm1.1Rnis>/Zfhx4<tm1.1Rnis> PMID:34732852
- Chrd (chordin): Chrd<tm1Emdr>/Chrd<tm1Emdr> PMID:12810603
- Hhat (hedgehog acyltransferase): Hhat<Tg(TFAP2A-cre)1Will>/Hhat<Tg(TFAP2A-cre)1Will> PMID:23055936
